# neonatal anemia

Organism: Homo sapiens
Source: Rat Genome Database disease ontology annotations
Evidence codes: EXP inferred from experiment

An anemia that is characterized by a lower red blood cell count than normal in neonates.

Genes annotated directly (1):
- SPTB (spectrin beta, erythrocytic): EXP from CTD PMID:9005995

Further genes annotated to more specific terms (2):
ALB, ZNF292

Identifier: DOID:11244
Synonyms: anemia neonatorum; neonatal anaemia; neonatal anemias
Parent terms: is a anemia; is a Infant, Newborn, Diseases
Child terms with annotated genes: twin-to-twin transfusion syndrome (2)
